X-linked cone-rod dystrophy 1
Xenopus tropicalis, Alliance of Genome Resources disease annotations

A cone-rod dystrophy that has material basis in mutation in an alternative terminal exon 15 of the RPGR gene on chromosome Xp11.

Identifier: DOID:0111008
Synonyms: COD1; CORDX1; X-linked cone dystrophy 1; X-linked cone-rod dystrophy, type 1
Parent terms: is a cone-rod dystrophy; is a X-linked monogenic disease; is a retinitis pigmentosa
Evidence codes: IEA electronic annotation

Associated genes (1):
- rpgr (retinitis pigmentosa GTPase regulator): implicated via orthology, IEA based on RPGR (Hsa), Rpgr (Mmu)
